Gene list: ERG11
Species: Saccharomyces cerevisiae
Database: YeastEnrichr library PPI Hubs BioGRID 2018
Set type: interaction partners of the named gene

Genes (94):
SCS2, TOM7, TIF4631, EPT1, SAM3, YOR1, RPC82, RTN2, SOP4, ERG25, GPI8, ASI1, ASI2, ASI3, SBP1, DAP1, OLE1, YBT1, ERG26, CPT1, CHO2, ARV1, HNM1, CAB3, SSH1,
SUR2, ERG27, HOG1, ACF2, GPI2, TPO4, ERG28, DHH1, SEC62, EMC5, ERV29, ERG24, ERV25, SWP1, GTT1, CYS4, LSM1, PIS1, STE24, MID2, MNN4, ERG4, COS4, SLC1, PKR1,
ORM2, COS6, SCS7, VMA21, SPC1, SHU1, DAL5, HYR1, PHO86, ELO2, TRK2, ERG5, SHR3, WBP1, SND3, HSP104, GPI17, COS8, MMM1, ILM1, ERP1, ERG3, NDI1, ERG11, OSH6,
ERG7, SPC2, NCP1, ERG6, BFR1, HXT1, PUF2, PAT1, SRP14, KES1, PUF3, PPZ1, VHS3, ERG9, LAC1, SIS2, AVT4, RTN1, SEY1
